# TNFRSF9

Organism: Homo sapiens
Source: miEAA, miRTarBase mature

microRNAs (19):
- hsa-miR-1226-3p
- hsa-miR-1277-5p
- hsa-miR-1305
- hsa-miR-190a-3p
- hsa-miR-203a-3p
- hsa-miR-3140-3p
- hsa-miR-335-5p
- hsa-miR-3613-3p
- hsa-miR-3671
- hsa-miR-374a-3p
- hsa-miR-4267
- hsa-miR-4733-3p
- hsa-miR-4762-5p
- hsa-miR-5011-5p
- hsa-miR-520d-5p
- hsa-miR-524-5p
- hsa-miR-607
- hsa-miR-627-3p
- hsa-miR-98-5p
